GO term: endonucleolytic cleavage in 5'-ETS of tricistronic rRNA transcript (SSU-rRNA, 5.8S rRNA, LSU-rRNA)
Species: Aspergillus nidulans FGSC A4
Database: Gene Ontology annotations
Description: Endonucleolytic cleavage within the 5'-External Transcribed Spacer (ETS) of a tricistronic rRNA transcript that contains the Small Subunit (SSU) rRNA, the 5.8S rRNA, and the Large Subunit (LSU) rRNA in that order from 5' to 3' along the primary transcript. Endonucleolytic cleavage within the 5'-ETS of the pre-RNA is conserved as one of the early steps of rRNA processing in all eukaryotes, but the specific position of cleavage is variable.
Identifier: GO:0000480
Parent terms: is a endonucleolytic cleavage of tricistronic rRNA transcript (SSU-rRNA, 5.8S rRNA, LSU-rRNA); part of maturation of SSU-rRNA from tricistronic rRNA transcript (SSU-rRNA, 5.8S rRNA, LSU-rRNA)
Aspect: biological process
Evidence codes: IBA biological aspect of ancestor; IEA electronic annotation

Genes annotated directly (3):
- ANIA_01474 (rRNA-processing endoribonuclease): involved in, IBA; IEA
- ANIA_02147 (protein rrp5): involved in, IBA; IEA
- ANIA_07458 (WD40 repeat domain-containing protein): involved in, IBA; IEA

Genes annotated directly: involved in, IEA (9):
- ANIA_06334 (GTPase BMS1)
- ANIA_04456 (ribosomal RNA-processing protein RRP9)
- ANIA_08183 (snoRNA-binding rRNA-processing protein PWP2)
- ANIA_06265 (WDR46/Utp7 family WD40 repeat domain-containing protein)
- mrd1 (RNA-binding ribosome biosynthesis protein MRD1)
- ANIA_00305 (snoRNA-binding rRNA-processing protein DIP2)
- ANIA_10865 (rRNA-processing FCF1 family protein)
- ANIA_02759 (18S rRNA pseudouridine methyltransferase)
- nop58 (RNA-processing protein NOP58)

Genes annotated directly: involved in, IBA (5):
- ANIA_03938 (putative HEAT repeat protein (DRIM))
- ANIA_04460 (U3 snoRNA-associated protein UTP13)
- ANIA_10052 (rRNA-binding ribosome biosynthesis protein UTP23)
- esf2
- nop9 (RNA-binding RNA processing protein NOP9)
